Organism: Mus musculus
Source: miEAA, miRBase Seed family mature

microRNAs (1):
mmu-miR-684

microRNA set: GUUUUCC
